Gene set: PMC7672319-mmc4.xlsx-ApoptosisMSigDB62 ORdeath-GO NEGATIVE REGULATION OF INTRINSIC APOPTOTIC SIGNALING PATHWAY BY P53 CLASS MEDIATOR TP53
Species: Homo sapiens
Database: Enrichr library Rummagene transcription factors
Study: PMC7672319
Set type: gene sets mined from supplementary tables of open-access papers
Resource: https://rummagene.com/

Genes (19):
SIRT1 RRM2B RRN3 ING2 CD74 TRIAP1 PTTG1IP BCL2L12 TAF9B KDM1A CD44 PRKN MUC1 ELL3 BDKRB2 RRN3P2 ZNF385A MIF TAF9
